Organism: Mus musculus
Source: miEAA, GO Annotations indirect mature

microRNAs (1):
mmu-miR-122-5p

microRNA set: testosterone 16-beta-hydroxylase activity (GO:0062184)
